Organism: Drosophila melanogaster
Source: GTRD 18.06
Method: at least one ChIP-seq meta-cluster of the factor in the promoter, -1000 to +100 bp from the transcription start site

Bound genes (133):
- CG15027 (uncharacterized protein)
- tRNA:Gly-TCC-1-2 (transfer RNA:Glycine-TCC 1-2)
- Actbeta (Activin-beta)
- Cadps (Calcium-dependent secretion activator)
- ush (u-shaped)
- tRNA:Gln-CTG-2-4 (transfer RNA:Glutamine-CTG 2-4)
- Pde8 (Phosphodiesterase 8)
- sprt (sprite)
- TyrRS (Tyrosyl-tRNA synthetase)
- CG13605 (uncharacterized protein)
- lncRNA:CR44440 (long non-coding RNA:CR44440)
- snoRNA:hts-a (ncRNA)
- CG30389 (uncharacterized protein)
- mTTF (mitochondrial transcription termination factor)
- Dbp80 (Dead box protein 80)
- tRNA:Gly-GCC-1-13 (transfer RNA:Glycine-GCC 1-13)
- CG31279 (uncharacterized protein)
- CG33158 (uncharacterized protein)
- CG31793 (uncharacterized protein)
- CG34308 (uncharacterized protein)
- asRNA:CR45142 (antisense RNA:CR45142)
- Tmhs (Tetraspan membrane protein in hair cell stereocilia)
- Dif (Dorsal-related immunity factor)
- Myo81F (Myosin 81F)
- boca (boca)
- tRNA:Arg-TCT-1-1 (transfer RNA:Arginine-TCT 1-1)
- asRNA:CR45198 (antisense RNA:CR45198)
- Vps13 (Vacuolar protein sorting 13)
- tRNA:Gln-CTG-3-1 (transfer RNA:Glutamine-CTG 3-1)
- tRNA:Thr-AGT-1-4 (transfer RNA:Threonine-AGT 1-4)
- CG31493 (uncharacterized protein)
- lncRNA:CR41257 (long non-coding RNA:CR41257)
- AGBE (1,4-Alpha-Glucan Branching Enzyme)
- lncRNA:CR45433 (long non-coding RNA:CR45433)
- asRNA:CR45124 (antisense RNA:CR45124)
- tRNA:Gly-GCC-1-12 (transfer RNA:Glycine-GCC 1-12)
- lgs (legless)
- Pgk (Phosphoglycerate kinase)
- sick (sickie)
- chrb (charybde)
- snoRNA:185 (ncRNA)
- tRNA:Pro-TGG-1-3 (transfer RNA:Proline-TGG 1-3)
- Sc2 (Sc2)
- tRNA:Ser-TGA-2-1 (transfer RNA:Serine-TGA 2-1)
- Atpalpha (Na pump alpha subunit)
- tRNA:Ser-TGA-1-1 (transfer RNA:Serine-TGA 1-1)
- tRNA:Glu-TTC-1-6 (transfer RNA:Glutamic acid-TTC 1-6)
- tRNA:Trp-CCA-2-6 (transfer RNA:Tryptophan-CCA 2-6)
- tRNA:Phe-GAA-1-5 (transfer RNA:Phenylalanine-GAA 1-5)
- lilli (lilliputian)
- Yeti (yeti)
- comm (commissureless)
- His1:CG33804 (histone H1)
- anne (anne boleyn)
- Sesn (Sestrin)
- tRNA:Glu-CTC-2-1 (transfer RNA:Glutamic acid-CTC 2-1)
- SCOT (Succinyl-CoA:3-ketoacid CoA transferase)
- tRNA:Ser-CGA-1-4 (transfer RNA:Serine-CGA 1-4)
- CG10338 (uncharacterized protein)
- tRNA:iMet-CAT-1-1 (transfer RNA:initiator Methionine-CAT 1-1)
- tRNA:Asp-GTC-1-9 (transfer RNA:Aspartic acid-GTC 1-9)
- mIF2 (mitochondrial translation initiation factor 2)
- Ubi-p63E (Ubiquitin-63E)
- snoRNA:CD-24 (ncRNA)
- CG10383 (uncharacterized protein)
- snRNA:U4:38AB (small nuclear RNA U4 at 38AB)
- tRNA:Leu-TAA-2-1 (transfer RNA:Leucine-TAA 2-1)
- tRNA:Lys-CTT-1-11 (transfer RNA:Lysine-CTT 1-11)
- Zyx (Zyxin)
- asRNA:CR45126 (antisense RNA:CR45126)
- CG1674 (uncharacterized protein)
- Dbct (Dihydrolipoamide branched chain transacylase E2)
- Psc (Posterior sex combs)
- CG9003 (uncharacterized protein)
- ctrip (circadian trip)
- Dyrk3 (Dual-specificity tyrosine phosphorylation-regulated kinase 3)
- CG12895 (uncharacterized protein)
- tRNA:Ala-TGC-2-1 (transfer RNA:Alanine-TGC 2-1)
- tRNA:Val-AAC-2-1 (transfer RNA:Valine-AAC 2-1)
- CG33474 (uncharacterized protein)
- CG9175 (uncharacterized protein)
- Eph (Eph receptor tyrosine kinase)
- CG4238 (uncharacterized protein)
- FBgn0037636
- tRNA:Ala-TGC-1-1 (transfer RNA:Alanine-TGC 1-1)
- tud (tudor)
- tRNA:SeC-TCA-1-1 (transfer RNA:Selenocysteine-TCA 1-1)
- CG11825 (uncharacterized protein)
- CPT2 (Carnitine palmitoyltransferase 2)
- tRNA:Phe-GAA-1-4 (transfer RNA:Phenylalanine-GAA 1-4)
- tRNA:Asn-GTT-1-4 (transfer RNA:Asparagine-GTT 1-4)
- asRNA:CR45828 (antisense RNA:CR45828)
- tRNA:Glu-CTC-2-2 (transfer RNA:Glutamic acid-CTC 2-2)
- CG33978 (uncharacterized protein)
- tRNA:Glu-TTC-1-5 (transfer RNA:Glutamic acid-TTC 1-5)
- CG40191 (uncharacterized protein)
- lncRNA:CR43130 (long non-coding RNA:CR43130)
- tRNA:Thr-CGT-1-2 (transfer RNA:Threonine-CGT 1-2)
- FBgn0265988
- lncRNA:CR46083 (long non-coding RNA:CR46083)
- CG8520 (uncharacterized protein)
- Taf3 (TBP-associated factor 3)
- tRNA:Met-CAT-1-1 (transfer RNA:Methionine-CAT 1-1)
- CG32006 (uncharacterized protein)
- CG42336 (uncharacterized protein)
- asRNA:CR44850 (antisense RNA:CR44850)
- tRNA:Trp-CCA-2-4 (transfer RNA:Tryptophan-CCA 2-4)
- tRNA:Ala-AGC-2-5 (transfer RNA:Alanine-AGC 2-5)
- Arl4 (ADP ribosylation factor-like 4)
- Pkn (Protein kinase N)
- Aprt (Adenine phosphoribosyltransferase)
- CR42546 (pseudo)
- PlexB (Plexin B)
- rl (rolled)
- tRNA:Trp-CCA-2-3 (transfer RNA:Tryptophan-CCA 2-3)
- tRNA:Glu-TTC-1-4 (transfer RNA:Glutamic acid-TTC 1-4)
- Pfk (Phosphofructokinase)
- CG30432 (uncharacterized protein)
- NTPase (NTPase)
- dve (defective proventriculus)
- tRNA:Glu-CTC-5-1Psi (transfer RNA:Glutamic acid-CTC 5-1 pseudogene)
- Bacc (Bacchus)
- Root (Rootletin)
- pan (pangolin)
- tRNA:iMet-CAT-1-2 (transfer RNA:initiator Methionine-CAT 1-2)
- tRNA:Thr-CGT-1-3 (transfer RNA:Threonine-CGT 1-3)
- timeout (timeout)
- Galphao (G protein alpha subunit o)
- tRNA:Val-AAC-2-2 (transfer RNA:Valine-AAC 2-2)
- subdued (subdued)
- cnc (cap-n-collar)
- tRNA:Asn-GTT-1-6 (transfer RNA:Asparagine-GTT 1-6)
- lncRNA:CR46254 (long non-coding RNA:CR46254)

Factor: cid (centromere identifier)
